Alanine biosynthesis
Homo sapiens, PANTHER Pathway, Enrichment Map gene sets

Identifier: P02724

Genes (2):
BCAT1 BCAT2
